Organism: Candida parapsilosis CDC317
Source: Gene Ontology annotations
Aspect: biological process
Evidence codes: IEA electronic annotation

Genes annotated directly (1):
- RPS28B (40S ribosomal protein eS28): acts upstream of or within, IEA

Further genes annotated to more specific terms (4):
CPAR2_103500 CPAR2_202100 CPAR2_802420 RPP1

GO term: maturation of SSU-rRNA
Any process involved in the maturation of a precursor Small SubUnit (SSU) ribosomal RNA (rRNA) molecule into a mature SSU-rRNA molecule.
Identifier: GO:0030490
Synonyms: SSU-rRNA maturation
Parent terms: is a rRNA processing; part of ribosomal small subunit biogenesis
Child terms with annotated genes: maturation of SSU-rRNA from tricistronic rRNA transcript (SSU-rRNA, 5.8S rRNA, LSU-rRNA) (3); rRNA acetylation involved in maturation of SSU-rRNA (1)
